# Night Blindness, Congenital Stationary, Type 1A

Organism: Homo sapiens
Source: DisGeNET, all sources
Class: Disease or Syndrome

Score 0.3 or more (12):
NYX, CACNA1F, GNAT1, GNB3, GRM6, TRPM1, PDE6B, RHO, SAG, SLC24A1, LRIT3, GPR179

Score below 0.1, mostly text-mined (1):
- PLXNA2 (plexin A2)

UMLS: C3495587
